15486232-SuppTable1
Homo sapiens, Harmonizome dataset GeneSigDB Published Gene Signatures

Study: PMID:15486232
Link: http://genesigdb.org/genesigdb/signaturedetail.jsp?signatureId=15486232-SuppTable1
Set type: PubMedID
Association: gene-PubMedID associations by PubMedID of publication reporting gene signature
Measurement: association by data aggregation

Genes (82):
EHD1 UPF3B DAPK3 VGLL4 RDH14 NR2F2 ENC1 LUC7L3 NUP153 FOSL1 STBD1 N4BP2L2 GARRE1 SLFN12 CDC42EP3 PLAU BIN3 RRAD NAV3 DUSP7 PPP1R13L NDC80 DUSP6 CCN1 IRF1
CXCL1 FAM13B TRAF5 ARL4C CHIC2 TENT4A PMAIP1 RIN2 BACH1 FIP1L1 ARHGAP12 IGF2BP3 HMGA2 UTP25 SERPINE1 FEM1B BARD1 ZNF217 NAB1 ERF LIF MED13L HEY1 EFNB2 RGS3
RCAN1 BCL10 CYP24A1 AMOTL2 LBR KRIT1 JUN TRIB1 PXDC1 SWAP70 FILIP1L CXCL6 ACTN1 NUP54 DYRK2 KLF2 TNFAIP3 GADD45A PPWD1 KLF10 PRR16 PTX3 TWIST1 JUNB ADAMTS1
GCH1 PLK3 EGR1 RFC1 CHD9 TXNIP GADD45B
